# PMC2390552__F9

Organism: Homo sapiens
Source: Harmonizome dataset PFOCR Pathway Figure Associations 2023
Set type: pathway

Analysis of BMP signaling processes in ERK1MO and ERK2MO gene expression profiles (Pathway Figure Optical Character Recognition, )

Genes (19):
- ACVR2B (activin A receptor type 2B)
- BAMBI (BMP and activin membrane bound inhibitor)
- BMP15 (bone morphogenetic protein 15)
- BMP2 (bone morphogenetic protein 2)
- BMP3 (bone morphogenetic protein 3)
- BMP4 (bone morphogenetic protein 4)
- BMP5 (bone morphogenetic protein 5)
- BMP6 (bone morphogenetic protein 6)
- BMPER (BMP binding endothelial regulator)
- BMPR2 (bone morphogenetic protein receptor type 2)
- FST (follistatin)
- GNB1 (G protein subunit beta 1)
- ID3 (inhibitor of DNA binding 3)
- NOG (noggin)
- PCCA (propionyl-CoA carboxylase subunit alpha)
- RACK1 (receptor for activated C kinase 1)
- SMAD1 (SMAD family member 1)
- SMAD4 (SMAD family member 4)
- SMAD5 (SMAD family member 5)

Study: PMC2390552
Link: https://pfocr.wikipathways.org/figures/PMC2390552__F9.html
